carotid artery occlusion
Homo sapiens, Harmonizome dataset DISEASES Text-mining Gene-Disease Association Evidence Scores

Set type: disease
Association: gene-disease associations from automated text-mining of biomedical literature
Measurement: association by text-mining

Genes (99):
BCO1, CA4, CAGE1, CA1, SOD2, MBP, MAP2, CAMK2G, ADAMTS18, FOS, GRK2, CASP3, PRCP, FERMT2, FABP3, HSPA1A, AURKC, STK3, DNTT, EIF2AK4, PIR, DNM2, C1QTNF5, STK26, GPX5,
EDA, GPX4, GPX1, ODC1, SCO2, ACO1, XRCC6, NAA50, KLKB1, CAT, ABAT, PDXK, TJP2, GJA1, F9, LCK, DIABLO, PLAT, DHCR24, CALB1, MAP9, PTK2B, BCL2L1, GADD45B, CCL4L2,
CCL4L1, SRC, BAX, ADORA1, EPO, PGC, TNF, CASP9, PDYN, IL1B, NT5E, GFAP, XDH, GSR, FKBP1A, JUN, PTPN12, PTPRD, ADK, MAOB, NOS2, HSPA4, HDC, SOD3, SERPIND1,
TH, NES, CA3, NGF, A1BG, REN, PLA2G10, XIAP, EIF2S1, MMP9, FGF2, CASP2, AQP4, PENK, EPB41, CENPV, ACHE, P2RX7, NPY, MAPK8, CCL3, CLDN5, RBFOX3, ADCYAP1
